Organism: Danio rerio
Source: Gene Ontology annotations
Aspect: molecular function
Evidence codes: ISS sequence or structural similarity

Genes annotated directly (2):
- egr1 (early growth response 1): enables, ISS
- uhrf1 (ubiquitin-like with PHD and ring finger domains 1): enables, ISS

GO term: hemi-methylated DNA-binding
Binding to double-stranded hemi-methylated DNA at replication foci (one strand methylated, while the other strand is unmethylated). Methylation of cytosine or adenine in DNA is an important mechanism for establishing stable heritable epigenetic marks.
Identifier: GO:0044729
Synonyms: double-stranded hemi-methylated DNA binding
Parent terms: is a double-stranded DNA binding
